GO term: mRNA splice site recognition
Species: Xenopus laevis
Database: Gene Ontology annotations
Description: Selection of a splice site by components of the assembling spliceosome.
Identifier: GO:0006376
Parent terms: is a protein-RNA complex assembly; part of spliceosomal complex assembly
Child terms with annotated genes: mRNA 5'-splice site recognition (1)
Aspect: biological process
Evidence codes: IEA electronic annotation; ISS sequence or structural similarity

Genes annotated directly (2):
- khdc4.L (KH domain containing 4, pre-mRNA splicing factor L homeolog): acts upstream of or within, ISS
- srsf10.S (serine/arginine-rich splicing factor 10 S homeolog): acts upstream of or within, ISS

Genes annotated directly: acts upstream of or within, IEA (5):
luc7l.S, luc7l3.S, luc7l.L, luc7l2.S, luc7l3.L

Further genes annotated to more specific terms (1):
- snrpc.S (small nuclear ribonucleoprotein polypeptide C S homeolog)
